rgs4
Homo sapiens, Harmonizome dataset GeneRIF Biological Term Annotations

regulator of G-protein signaling 4. Regulator of G protein signaling (RGS) family members are regulatory molecules that act as GTPase activating proteins (GAPs) for G alpha subunits of heterotrimeric G proteins. RGS proteins are able to deactivate G protein subunits of the Gi alpha, Go alpha and Gq alpha subtypes. They drive G proteins into their inactive GDP-bound forms. Regulator of G protein signaling 4 belongs to this family. All RGS proteins share a conserved 120-amino acid sequence termed the RGS domain. Regulator of G protein signaling 4 protein is 37% identical to RGS1 and 97% identical to rat Rgs4. This protein negatively regulate signaling upstream or at the level of the heterotrimeric G protein and is localized in the cytoplasm. Alternatively spliced transcript variants have been found for this gene. [provided by RefSeq, Jul 2008] (NCBI Entrez Gene Database, 5999)

Set type: biological term
Association: gene-biological term associations from literature-supported statements describing functions of genes
Measurement: association by literature curation

Genes (31):
ATF3, BCL6, COMT, DAOA, DAOA-AS1, DISC1, DTNBP1, F2R, FEZ1, GAD1, GRM3, IKBKB, MUC5AC, NFKB1, NFKBIA, NFYA, NRG1, OPRD1, OPRM1, PIP4K2A, PRODH, RAB11A, RAB5A, RAB7A, RGS10,
RGS16, RGS2, RGS3, RGS4, RGS5, UHMK1
